Organism: Homo sapiens
Source: DIANA-TarBase v9 (part 3 of 3)

Targets supported by HITS-CLIP, PAR-CLIP, continued:
ZNF362, ZNF431, ZNF507, ZNF574, ZNF585B, ZNF592, ZNF609, ZNF618, ZNF622, ZNF644, ZNF652, ZNF687, ZNF844, ZNF865, ZNHIT6, ZNRF3, ZSWIM1

Targets supported by HITS-CLIP, PAR-CLIP, Western Blot, qPCR (1):
XIAP

Targets supported by HITS-CLIP, PAR-CLIP, qCLASH (22):
ARL8A, ATP1A1, CCNT2, CIC, COX5A, EPG5, ERGIC3, EXOC5, GFPT1, GOLGA2, GSTP1, HIPK2, MMD, MTCH2, NFE2L1, PANK3, PHAF1, PLP2, PLXND1, SMAD7, STT3B, USP22

Targets supported by HITS-CLIP, PAR-CLIP, qPCR (1):
- PLAU (plasminogen activator, urokinase)

Targets supported by HITS-CLIP, Western Blot, qPCR (1):
TAB3

Targets supported by HITS-CLIP, qCLASH (7):
GNS, ENSG00000289503, ZFP36L1, TRAM1, INTS4, RTCB, KPNA3

Targets supported by Luciferase Reporter Assay (1):
WNT7A

Targets supported by Luciferase Reporter Assay, Microarrays, PAR-CLIP, qPCR (1):
- BIRC5 (baculoviral IAP repeat containing 5)

Targets supported by Luciferase Reporter Assay, PAR-CLIP, Western Blot (1):
- CDK4 (cyclin dependent kinase 4)

Targets supported by Microarrays (376):
SFMBT1, NRG4, CEP72, SCLT1, TMEM37, BMP5, PPP4R4, DTYMK, TMEM106C, MTBP, PTTG1, CENPQ, TMT1A, HPGD, REEP4, SULT1E1, TSHZ2, KIF20A, LRRTM4, H2AZ1, PITX2, RAD51B, AKR1C2, COQ2, B4GALNT1,
DCUN1D2, ZFP69B, RPUSD4, HAUS8, GAREM1, EBF2, EPB41L2, TAF5, ZNF804B, H2BC17, CDKN2C, RIT2, GMNN, KIF18A, PLAC1, NIBAN1, CCDC77, CDH7, RGS9, BLM, ENPP1, CYP4F12, UNC5A, ALDH1A1, CDC45,
RFC2, TLR1, GABRB1, EPGN, AKR1C3, GAS2L3, TACC3, CNTRL, ADGRG2, CXXC5, TMEM40, TRIP13, NCAPH2, STEAP4, KIF22, KPNA2, FANCE, FAM171A1, GPAT3, MND1, BUB1, CDKN3, PROSER3, DSCC1, EYA1,
CDCA7L, CBLN2, AUNIP, PCDHB14, FAM171A2, OBSCN-AS1, OCRL, CSTA, KNSTRN, MTFR2, ZNF85, ARG2, MPZL3, HJURP, GUCY1A1, SLITRK6, XRCC3, TSEN15, CDC25C, ME1, ZNF680, FBXO43, ACBD7, CENPO, KIF20B,
LIAS, BACE1, CDH12, GBE1, CLEC1A, ATP1A3, PBK, RAD54L, CALML4, CIB2, XRCC2, SFN, KLRC3, TOX, S100P, CRABP2, CTSV, CDCA3, C5orf34, ARHGEF39, TRAIP, H2BC7, CKS2, CYP4F3, FMO4,
SPC24, PRR16, MDGA2, ZNF726, PCLAF, ST3GAL4, REXO5, H4C15, NTNG1, PGAP1, DLX2, HASPIN, CEP128, TPD52L1, CMSS1, CHAF1A, STARD8, DDX39A, CDCA7, LRRC4C, HAUS5, EZH2, TSPAN8, ACSM3, AOAH,
ADGRV1, CENPF, ANAPC11, CENPL, AMTN, MBOAT1, TAFA2, FGB, WDHD1, CDH9, ELF3, ANP32B, NDC80, RPL39L, CRISPLD1, TK1, EGF, AGMO, SLCO2B1, SRXN1, FLT3LG, LITAF, PLBD2, SLC16A4, UBR7,
KIF24, RHNO1, TMEM107, MCM4, ZNF594, TDO2, DNASE1, FANCI, CDH18, PKMYT1, H1-5, DIAPH3, CCDC3, CENPM, SLC68A1, DLEU1, ANAPC15, ELMOD3, CAMKK1, H2BC10, TNFRSF9, PKNOX2, NQO2, PLIN4, CCDC15,
DSN1, SKA1, ZWINT, RNASEH2A, CDCA2, HSD17B13, CYP4F11, GPR174, PIMREG, NDST4, PPP1R1C, WWP2, ERCC6L, DEPDC1, PCDHB3, TMEFF2, TCF19, TUBGCP4, DBF4B, TYMS, HMGN5, MAPK10, AAAS, PLK4, KIF2C,
INIP, H4C4, CABLES2, COBLL1, BUB1B, TENT5C, DCLK2, RDH12, SKA3, AKR1B10, H2AC21, EPHA4, CENPH, SYBU, APOLD1, POLA2, RFC4, HSD17B11, EXOSC8, HMOX1, SMC1A, SSBP4, PAPPA2, DYNC2I2, CDK5RAP2,
CDON, GRID2, KIF4A, CDC42EP4, H4C1, PKN3, ZNF486, H3C7, SGO2, SHCBP1, RMI2, PER3, NFS1, EXO1, CMBL, SPP1, H2AC17, PRIM1, CD52, SDC3, GDAP1, TMEM237, FBXL7, MGAT4C, DLGAP5,
DISP1, CKS1B, C6, GLI1, HOXC5, CKAP2L, SCARA3, SCN9A, SMPD1, ADD2, TRIM44, NFKBID, NRM, KIFC1, H4C13, HCG27, GABRG2, RPL22L1, RIMS1, LRRC51, ATP10B, PRC1, MFAP4, SPC25, FIRRM,
PCDH10, ZIK1, GABRG1, TROAP, KIAA0087, CDIN1, POLE2, MIS18A, TUBA4A, AKR1C1, MPP2, TPX2, ADH1C, BIN1, STATH, SUV39H1, PRTFDC1, GINS3, ZNF730, CENPE, CHAF1B, FOXM1, NRP1, RORC, HMGCS2,
DDIAS, ZGRF1, GABRA2, SPIN4, ORC1, RAD51AP1, NRGN, WDR62, H1-3, OSR1, MXD3, CDK1, FANCC, UBE2C, LIN9, CDK2, ZNF703, H2AC15, DCX, CAPN6, BRCA2, ST8SIA4, TPRG1, ANKMY2, SULT1B1,
LSM4, C5, NEIL3, DTL, DHFR, FLRT3, PCDH15, CHTF18, AGBL5, CDC20, H4C14, ASCL1, CPEB1, SMC2, ZWILCH, SEMA3E, UBE2S, COL14A1, CD36, CYSLTR1, CCNA1, FAM110A, CPXCR1, SH3BP2, NCAPG,
CDCA5

Targets supported by Microarrays, PAR-CLIP (109):
- FEN1 (flap structure-specific endonuclease 1)
- PHF19 (PHD finger protein 19)
- C6orf136 (chromosome 6 open reading frame 136)
- CTDSP1 (CTD small phosphatase 1)
- ELOVL5 (ELOVL fatty acid elongase 5)
- GCLC (glutamate-cysteine ligase catalytic subunit)
- H1-4 (H1.4 linker histone, cluster member)
- DCLRE1B (DNA cross-link repair 1B)
- NCAM1 (neural cell adhesion molecule 1)
- IQGAP3 (IQ motif containing GTPase activating protein 3)
- DNMT1 (DNA methyltransferase 1)
- DNA2 (DNA replication helicase/nuclease 2)
- AADAT (aminoadipate aminotransferase)
- SMPD4 (sphingomyelin phosphodiesterase 4)
- SGO1 (shugoshin 1)
- PTPN13 (protein tyrosine phosphatase non-receptor type 13)
- MKNK2 (MAPK interacting serine/threonine kinase 2)
- H2AC6 (H2A clustered histone 6)
- TMPO (thymopoietin)
- MTMR11 (myotubularin related protein 11)
- NUSAP1 (nucleolar and spindle associated protein 1)
- PARP16 (poly(ADP-ribose) polymerase family member 16)
- MCM2 (minichromosome maintenance complex component 2)
- SLC2A4RG (SLC2A4 regulator)
- NEK2 (NIMA related kinase 2)
- NUF2 (NUF2 component of NDC80 kinetochore complex)
- CRYBG1 (crystallin beta-gamma domain containing 1)
- ZSCAN31 (zinc finger and SCAN domain containing 31)
- PHACTR2 (phosphatase and actin regulator 2)
- MDC1 (mediator of DNA damage checkpoint 1)
- RRM2 (ribonucleotide reductase regulatory subunit M2)
- RPL27A (ribosomal protein L27a)
- RFC3 (replication factor C subunit 3)
- KIF15 (kinesin family member 15)
- SPAG5 (sperm associated antigen 5)
- CASP2 (caspase 2)
- UBE2T (ubiquitin conjugating enzyme E2 T)
- MATCAP2 (microtubule associated tyrosine carboxypeptidase 2)
- CCNF (cyclin F)
- MYBL2 (MYB proto-oncogene like 2)
- GINS1 (GINS complex subunit 1)
- NECTIN1 (nectin cell adhesion molecule 1)
- MOV10 (Mov10 RNA helicase)
- H2BC11 (H2B clustered histone 11)
- UNG (uracil DNA glycosylase)
- STK35 (serine/threonine kinase 35)
- GSTCD (glutathione S-transferase C-terminal domain containing)
- TMEM258 (transmembrane protein 258)
- ORC6 (origin recognition complex subunit 6)
- OIP5 (Opa interacting protein 5)
- FANCG (FA complementation group G)
- ARHGAP11A (Rho GTPase activating protein 11A)
- GTSE1 (G2 and S-phase expressed 1)
- H2AC14 (H2A clustered histone 14)
- FOXRED2 (FAD dependent oxidoreductase domain containing 2)
- CYB561D1 (cytochrome b561 family member D1)
- RPS6KA1 (ribosomal protein S6 kinase A1)
- AURKB (aurora kinase B)
- EXPH5 (exophilin 5)
- LMNB2 (lamin B2)
- E2F1 (E2F transcription factor 1)
- CCNB2 (cyclin B2)
- AP5S1 (adaptor related protein complex 5 subunit sigma 1)
- H2AX (H2A.X variant histone)
- NCAPH (non-SMC condensin I complex subunit H)
- CCNB1 (cyclin B1)
- DDAH2 (DDAH family member 2, ADMA-independent)
- KANSL3 (KAT8 regulatory NSL complex subunit 3)
- TKT (transketolase)
- CDCA8 (cell division cycle associated 8)
- TMEM97 (transmembrane protein 97)
- H2BC21 (H2B clustered histone 21)
- GPC1 (glypican 1)
- HADH (hydroxyacyl-CoA dehydrogenase)
- PLK1 (polo like kinase 1)
- CPM (carboxypeptidase M)
- GINS4 (GINS complex subunit 4)
- MCTP1 (multiple C2 and transmembrane domain containing 1)
- SLC41A2 (solute carrier family 41 member 2)
- SETD3 (SET domain containing 3, actin N3(tau)-histidine methyltransferase)
- ATAD5 (ATPase family AAA domain containing 5)
- RASSF5 (Ras association domain family member 5)
- CDT1 (chromatin licensing and DNA replication factor 1)
- NEMP1 (nuclear envelope integral membrane protein 1)
- TXN2 (thioredoxin 2)
- RAD21 (RAD21 cohesin complex component)
- PPIH (peptidylprolyl isomerase H)
- E2F2 (E2F transcription factor 2)
- LRATD1 (LRAT domain containing 1)
- ANAPC13 (anaphase promoting complex subunit 13)
- CYB561A3 (cytochrome b561 family member A3)
- LMBR1L (limb development membrane protein 1 like)
- HOMER2 (homer scaffold protein 2)
- C21orf58 (chromosome 21 open reading frame 58)
- HGF (hepatocyte growth factor)
- MKI67 (marker of proliferation Ki-67)
- NASP (nuclear autoantigenic sperm protein)
- STIL (STIL centriolar assembly protein)
- FANCD2 (FA complementation group D2)
- ABCF3 (ATP binding cassette subfamily F member 3)
- PCDH9 (protocadherin 9)
- TRIP10 (thyroid hormone receptor interactor 10)
- PPP2R2D (protein phosphatase 2 regulatory subunit Bdelta)
- RFC5 (replication factor C subunit 5)
- MPZL2 (myelin protein zero like 2)
- DIPK2A (divergent protein kinase domain 2A)
- G6PD (glucose-6-phosphate dehydrogenase)
- AREL1 (apoptosis resistant E3 ubiquitin protein ligase 1)
- TMEM109 (transmembrane protein 109)

Targets supported by PAR-CLIP (1608):
ABCA2 ABCB6 ABCC3 ABHD10 ABHD15 ABHD4 AC253536.7 ACAP3 ACTN3 ACTR1A ADAM15 ADAM8 ADAMTS6 ADCK2 ADCY1 ADCY3 ADCY5 ADCY9 ADD1 ADGRF1 ADM2 ADORA2B AEBP2 AGO1 AGRN
AGTRAP AHCY AHDC1 AHNAK AHNAK2 AHSA1 AIFM1 AIMP1 AIP AIPL1 AK2 AK3 AK4 AKAP1 AKIRIN1 AKT1 AKT3 AL035425.2 ALAS2 ALDH1A3 ALDH3B1 ALG11 ALG2 ALG8 ALKBH7
ALPK3 AMFR AMIGO2 ANAPC5 ANKEF1 ANKRD50 ANO1 ANO10 ANO5 ANO6 ANO8 ANTXR1 AOC3 AP1M1 AP1S3 AP2M1 AP2S1 AP3D1 AP3M2 AP3S2 APC APEH APEX2 APLN APTX
AQR AR ARAF ARAP1 ARFGAP2 ARHGAP10 ARHGAP39 ARHGEF2 ARHGEF4 ARID5B ARIH1 ARL1 ARL6IP1 ARL6IP6 ARMC1 ARMC10 ARMC6 ARMCX2 ARMCX6 ARPC2 ASB8 ASNSD1 ASPH ATAD2 ATF7
ATG16L1 ATG4B ATOX1 ATP10A ATP13A1 ATP13A3 ATP1B3 ATP5MC1 ATP5MC2 ATP5MC3 ATP5MF ATP5MJ ATP5PD ATP6V0E2 ATP6V1D AXL B3GALT6 B4GALT1 BACE2 BAG1 BAZ1B BAZ2A BBC3 BCAT2 BCLAF1
BCOR BCS1L BHLHE22 BHLHE41 BICRAL BLCAP BLOC1S6 BLZF1 BMAL2 BMS1 BOD1 BOLA3 BRAT1 BRD7 BRD8 BRI3 BRMS1 BSG BST2 BTC BTN2A2 BUB3 BYSL BZW1 C11orf58
C12orf76 C15orf40 C19orf48P C1orf21 C1orf35 C20orf96 C22orf46P C2orf68 C2orf69 C3 C5orf24 C8orf34 C8orf58 CAAP1 CACNA1I CADM1 CALD1 CALHM3 CALM3 CAMK2N1 CAMSAP1 CAMTA2 CAP1 CAPG CAPN2
CAPNS1 CAPZA2 CARD10 CARD8 CASP8AP2 CAV2 CAVIN1 CBL CBR1 CBX2 CCAR1 CCDC102B CCDC134 CCDC198 CCDC43 CCDC50 CCDC59 CCDC63 CCDC85B CCDC9B CCN1 CCN3 CCNG1 CCNG2 CCNQ
CD151 CD164 CD180 CD274 CD276 CD302 CD81 CD9 CD99L2 CDADC1 CDC123 CDC37 CDC40 CDC42BPG CDC42EP1 CDC50B CDC6 CDCP1 CDH2 CDH24 CDIP1 CDIPT CDK2AP1 CEP170B CEP19
CEP44 CEP63 CEP78 CEP97 CERKL CERS2 CERT1 CETN3 CFAP68 CGGBP1 CGN CHAC2 CHCHD2 CHCHD3 CHD5 CHEK1 CHIC2 CHKB CHLSN CHMP3 CHPF2 CHRNA7 CHRNB1 CHST3 CHTOP
CIAO2B CIDEB CIT CIZ1 CKB CLASRP CLCC1 CLDN11 CLDN12 CLDN15 CLDN4 CLDN7 CLDND1 CLEC16A CLIC4 CLK2 CLN5 CLN6 CLNS1A CLP1 CLPTM1 CLSPN CLTB CLU CMC4
CMIP CMTM1 CMTM3 CMYA5 CNEP1R1 CNIH1 CNKSR1 CNNM4 CNPY3 CNST COA4 COL18A1 COL4A3 COLGALT1 COMMD1 COMMD7 COPS5 COPS6 CORO2A COX19 COX6A1 COXFA4 CPSF1 CPT1B CRAT
CREB3L1 CREBZF CREG1 CRIP2 CRK CRTAP CRTC2 CS CSF1 CSNK1E CSNK2A2 CSTB CTCF CTDSP2 CTNS CTPS1 CTSC CTSD CUEDC1 CUEDC2 CUTA CXCL10 CYB5D1 CYB5R4 CYC1
CYP1A1 CYP1B1 CYRIB CYSTM1 CYTH1 DAP DAP3 DCAF5 DCAKD DCTD DCUN1D5 DCXR DDIT4 DDR2 DDX19A DDX3X DDX54 DESI2 DGCR8 DHRS7 DHX15 DKC1 DLG5 DMAC2 DMWD
DNAJA3 DNAJB14 DNAJB2 DNAJB4 DNAJB6 DNASE2 DPP9 DSTN DUS1L DUSP28 DUSP4 DUSP7 DUSP8 DUT DVL1 E2F4 E2F5 EAPP EARS2 EBF1 ECE1 EDARADD EDF1 EEF1A1 EEF2
EFCAB13 EFNB2 EGLN2 EHD1 EHD2 EHMT2 EIF1AD EIF1AX EIF1AY EIF2AK1 EIF2AK3 EIF2B4 EIF2S2 EIF3B EIF3H EIF3I EIF3K EIF4E EIF5 ELAVL1 ELFN2 ELL2 ELMO2 ELOA EMC7
EMP2 ENDOD1 ENO1 ENSG00000204422 ENSG00000249209 ENSG00000250644 ENSG00000255730 ENSG00000270299 ENSG00000282988 ENSG00000285304 ENTPD1 ENTPD5 EOLA2 EPHA1 EPHA2 EPHX1 EPN1 EPS15L1 ERBB2 ERBB3 ERCC2 ERF ERGIC1 ERGIC2 ERLIN1
ERLIN2 ERMP1 ERP29 ESF1 ESRP1 ESRP2 ETFRF1 EVA1B EXD2 EXOC7 EXOC8 EXOSC10 EXTL3 EZR F11R FADD FADS1 FADS2 FADS3 FAM110C FAM120B FAM133B FAM135A FAM168B FAM177A1
FAM222B FAM234A FAM3A FAM53C FAM78A FAM89A FARP2 FARSB FASTK FAU FBRS FBXL16 FBXO33 FBXO42 FBXO5 FCF1 FDPS FDXACB1 FGD1 FHOD1 FICD FILIP1L FIZ1 FKBP4 FLII
FLT4 FLYWCH1 FMC1 FMNL1 FNBP1 FNBP1L FNDC3A FNIP2 FOSB FPGS FSAF1 FTSJ3 FXR2 FZD1 FZD2 FZD6 FZD8 G2E3 GAA GAB1 GABARAP GABARAPL2 GABPB1 GABPB2 GALNT2
GALNT5 GAS2L1 GAS6 GATA2 GBA2 GCC1 GDPD3 GET3 GFUS GHITM GID8 GIT1 GJB3 GJC1 GLA GLO1 GLOD4 GLYCTK GMEB2 GNAL GNAQ GNAS GNPDA1 GOLGA3 GOLGA4
GOLGA5 GOLIM4 GOLM1 GORASP1 GPAM GPATCH2 GPI GPR107 GPR84 GPS1 GRK6 GRN GRPEL2 GRWD1 GSDMD GSE1 GSN GTF2F1 GTF3C3 GTF3C4 GTPBP2 GTPBP4 GTPBP6 GUCA1B GUCD1
GXYLT1 H2AC11 H2AC16 H2AZ2 H3-3B H3C10 HACD3 HAUS3 HCFC1 HCFC1R1 HCFC2 HCN3 HDAC3 HDLBP HELLS HES1 HIF1A HIF1AN HINT1 HIPK3 HLA-F HM13 HMGB1 HMGCL HMGCR
HNRNPA0 HNRNPC HNRNPCL3 HNRNPF HNRNPL HNRNPR HNRNPU HNRNPUL2 HOXA10 HOXB13 HOXB3 HOXB7 HOXB9 HS6ST3 HSP90B1 HSPA13 HSPA5 HSPE1 HUS1 HYPK IAH1 ICOSLG ID1 ID3 ID4
IDE IFFO1 IFFO2 IFI44 IFI44L IFNAR1 IFNGR2 IFRD2 IGF2BP2 IGHMBP2 IGSF9 IL15 IL17D IL1RAPL1 IL7R ILRUN INAVA ING5 INO80C INTS12 INTS15 IPO4 IQSEC1 IRF4 IRF5
IRX2 IRX3 IST1 ITGA3 JPT2 JUN KANSL1 KATNA1 KATNBL1 KBTBD4 KCNG1 KCNJ14 KCTD12 KCTD14 KCTD20 KDELR1 KDELR2 KDM2B KDM5C KDM6B KHNYN KHSRP KIAA0825 KICS2 KLC1
KLF10 KLF13 KLHDC2 KLHL21 KLHL28 KMT5B KMT5C KRT19 KRT80 KRTCAP2 L2HGDH LAMA5 LAP3 LAPTM4A LASP1 LBH LCN2 LDLRAP1 LDOC1 LENG8 LETM1 LGALSL LGR6 LIMD1 LIPG
LLGL1 LMAN2 LMNA LMO3 LNPEP LOXL2 LPAR1 LPAR3 LPP LRATD2 LRFN4 LRP10 LRP3 LRP5 LRP8 LRRC14 LRRC47 LRRC57 LRRC58 LRRC8A LRRK1 LRRN1 LTO1 LUC7L LURAP1L
LY6E LY75 LY9 LZTS2 MADD MAFB MAFG MAGEA12 MAGEA3 MAGEA4 MAGEA6 MALSU1 MAMDC4 MAML1 MAP2K3 MAP2K4 MAPK6 MAPKAP1 MAPKAPK2 MAPKAPK3 MARCHF8 MARK4 MARVELD1 MARVELD2 MAT2B
MAU2 MAZ MBD1 MBD2 MBD5 MBD6 MBIP MBP MCAM MCRS1 MECP2 MED1 MED11 MED24 MED31 MED6 MEF2C MEGF8 MEPCE METAP2 METRN METTL13 METTL16 METTL3 MEX3A
MEX3C MFAP3 MGAT4B MIB1 MINDY1 MIS18BP1 MKRN1 MKRN3 MKX MLEC MLLT1 MMADHC MMP10 MOB1A MOCS3 MOSPD3 MPDU1 MPHOSPH10 MPZL1 MRC2 MROH1 MRPL10 MRPL19 MRPL2 MRPL3
MRPL37 MRPL41 MRPL44 MRPL49 MRPS18B MRPS2 MRPS23 MRRF MRTO4 MSANTD7 MSI2 MSMP MSN MSRB1 MT-ND6 MT1E MTA1 MTCH1 MTERF3 MTERF4 MTHFD2 MTHFR MTMR2 MTPAP MTRR
MTX3 MUC3A MUC5B MX1 MXD1 MYADM MYD88 MYG1 MYL6 MYO15A MYO18A MYO1C MYO1F N4BP1 NAA15 NAA20 NAA30 NAA38 NAP1L1 NAPRT NARS1 NBAS NCOA5 NCSTN NDRG1
NDUFAF3 NDUFAF4 NDUFAF6 NDUFB5 NDUFB9 NDUFC2 NDUFS3 NDUFS6 NDUFV1 NDUFV3 NECTIN2 NECTIN3 NELFCD NES NEURL4 NFATC2IP NFE2L3 NFIB NFIC NGEF NGRN NHERF1 NHERF2 NHSL1 NINJ1
NIP7 NKIRAS2 NKX2-1 NKX3-1 NLGN2 NME3 NOA1 NOC2L NOL8 NOP14 NOP56 NPLOC4 NPM1 NPY1R NRDE2 NSF NSMCE3 NT5DC2 NTN1 NUCLEOLIN NUDC NUDCD1 NUMA1 NUP43 NUP58
NUPR1 NXF1 NXPH4 NXT1 OAF OAS1 OAZ1 OBSCN ODAD3 OGFR ONECUT2 OOEP OR52I2 OR8B8 OTOP2 OTUB1 OTUD3 OTUD4 OTUD7B OTULIN OVOL1 P2RY11 P3H2 P4HB PA2G4
PABIR1 PACSIN2 PADI2 PAFAH1B2 PAFAH1B3 PAGR1 PAK1 PAK4 PAPOLA PARD6B PARN PATZ1 PCBP1 PCDH17 PCGF2 PCGF3 PCNX1 PCYT1A PDCD1LG2 PDE4B PDE4D PDLIM2 PDLIM7 PDPN PDPR
PEA15 PEX10 PEX16 PFAS PFDN2 PFKL PFN1 PGAP2 PGAP3 PGBD4 PGM2 PHAX PHB1 PHF1 PHF13 PHF14 PHF23 PHKA1 PHLDA1 PI15 PICALM PID1 PIDD1 PIGC PIGL
PIP5K1A PIP5K1C PISD PKP1 PKP3 PLA2G6 PLAUR PLCB2 PLCD3 PLCG2 PLEKHB2 PLEKHJ1 PLOD2 PLPP3 PLPP5 PLXNB2 PMEPA1 PNP PNPT1 POGK POLD2 POLDIP3 POLE3 POLG POLR1G
POLR2A POLR2D POLR2E POLR2G POLR3C POLR3E POM121 POMGNT2 POP7 PPAN-P2RY11 PPFIBP1 PPIL2 PPP1CA PPP1R12C PPP1R13L PPP1R15A PPP1R26 PPP2R1A PPP2R2A PPP3CA PPP3R1 PPP4C PPP6C PRADC1 PRAG1
PRCC PRCP PRG4 PRKAG1 PRKAR1A PRKCA PRKCH PRMT2IP PROCR PRR14L PRSS22 PRSS23 PRSS8 PRUNE1 PSAP PSEN1 PSMA2 PSMA7 PSMB5 PSMD13 PSMD3 PSMD9 PSME3 PTCD1 PTCD2
PTDSS1 PTGDS PTGES2 PTPA PTPN23 PTPRD PTPRE PTPRS PTPRU PTX3 PUS1 PUSL1 PVR PWWP2B PXDC1 PXMP4 PYCR2 PYGL PYM1 PYURF QARS1 QRFPR QTRT2 R3HDM4 RAB11FIP5
RAB13 RAB14 RAB23 RAB3D RAB4A RAB9B RAC1 RACK1 RAD50 RAD9A RALGDS RASSF3 RASSF8 RAVER1 RBM14 RBM15B RBM26 RBM3 RBM4 RBM6 RBM8A RBMX RBPJ RBSN RC3H2
RCAN3 RCC1L RCE1 RCHY1 RCN2 RDH10 RECQL4 REST RETREG2 RFFL RFX7 RFXANK RGP1 RGS2 RHBDD1 RHOD RHOF RHOG RIMBP3B RIMKLA RING1 RIPK2 RIPOR1 RIT1 RMDN2
RNASEK-C17orf49 RNF11 RNF122 RNF123 RNF126 RNF149 RNF166 RNF187 RNF19B RNF229 RNF31 RNF38 RNF8 RNH1 RNMT ROGDI RPL10 RPL10L RPL13 RPL15 RPL19 RPL22 RPL3 RPL36 RPL37
RPL39 RPL7A RPL7L1 RPL8 RPLP2 RPN2 RPP21 RPP25 RPRD1B RPS12 RPS16 RPS29 RPS6KA4 RPS6KA5 RRAGD RRP15 RRP9 RSBN1L RTCA RTF1 RTKN RTL10 RTL8A RTN3 RTN4
RTRAF RUNDC1 RUSF1 RUVBL1 RUVBL2 RYR3 S100A2 S100A4 S100A5 S1PR1 SACK1A SACK1H SAMD4B SAMSN1 SAR1B SARM1 SARS2 SAT1 SAT2 SBDS SCAF1 SCAMP2 SCARB1 SCARB2 SCML1
SCYL3 SDC1 SDCBP SDHB SDHC SDHD SEC11A SEC16A SEC24D SECTM1 SELENOI SELENOS SEMA3A SEMA4B SENP1 SERINC5 SERPINE1 SERTAD2 SF1 SF3A1 SF3A3 SF3B4 SF3B5 SFPQ SFT2D3
SGK3 SGMS1 SGPP2 SGSH SGSM3 SGTA SH2B1 SH2D3A SH3GL1 SHANK2 SHB SHC1 SHISA4 SHMT2 SIGMAR1 SIK2 SIK3 SIPA1L3 SIRT1 SIRT4 SIX5 SKIDA1 SLC19A1 SLC23A2 SLC25A11
SLC25A28 SLC25A38 SLC26A6 SLC31A1 SLC35A5 SLC35D1 SLC35H1 SLC37A4 SLC38A2 SLC39A10 SLC39A13 SLC39A4 SLC39A7 SLC39A9 SLC4A2 SLC66A1 SLC6A6 SLC6A8 SLC7A4 SLC9A1 SLX4 SMAD5 SMAGP SMAP2 SMARCA1
SMARCC2 SMC5 SMG5 SMG7 SMG9 SMIM29 SMIM7 SMTN SNAP47 SNN SNRNP27 SNRNP48 SNRPA SNRPB2 SNRPD3 SNU13 SNX12 SNX8 SOCS4 SORD SOX4 SPARC SPART SPATA2 SPATA33
SPATS2 SPECC1 SPHK1 SPIN1 SPINT1 SPR SPRED2 SPRY1 SPTLC2 SPTSSA SQSTM1 SRCAP SREBF1 SRF SRI SRM SRP14 SRRM1 SRRT SRSF9 SSH1 SSPOP SSR1 SSRP1 SSX2IP
ST14 ST3GAL2 ST6GALNAC4 STARD7 STAT6 STEAP2 STIMATE STIP1 STK40 STMN1 STMN3 STOM STOML2 STPG2 STX12 STX6 SUMO3 SUPT16H SUPT4H1 SURF6 SUZ12 SVIP SWSAP1 SYMPK SYNGR2
SYNGR3 SYNPO SYS1 SYVN1 SZRD1 SZT2 TACC2 TADA2B TAF1D TAF6 TAF7 TAGLN2 TANGO6 TAOK2 TAP1 TAPBP TASOR TBC1D16 TBC1D17 TBC1D31 TBC1D8 TBK1 TCEAL1 TCF20 TCIM
TCOF1 TEAD2 TECR TENT2 TENT5A TERF2IP TEX10 TEX261 TFAM TFPT TGFB1 TGFBI TGM2 THBS1 THEM6 THOC5 THTPA THUMPD1 THYN1 TIGAR TIMM10B TIMP2 TJP1 TJP2 TLE3
TM2D2 TM7SF3 TMBIM6 TMED4 TMED5 TMEM129 TMEM132A TMEM138 TMEM14A TMEM154 TMEM161A TMEM165 TMEM167B TMEM170A TMEM185A TMEM192 TMEM200B TMEM216 TMEM242 TMEM265 TMEM39B TMEM41A TMEM53 TMEM60 TMEM63A
TMEM70 TMEM86B TMEM9 TMEM94 TNC TNFRSF10A TNFRSF1A TNIP1 TNIP2 TNPO2 TNRC6A TOPORS TOR1AIP1 TOR1AIP2 TOR1B TP53BP2 TP53I11 TP53INP2 TPGS2 TRAF3 TRAF7 TRAPPC1 TRIAP1 TRIB3 TRIM25
TRIM4 TRIM41 TRIM56 TRIM59 TRIM71 TRIOBP TRIP6 TRIQK TRMT10C TRMT11 TSC22D2 TSEN54 TSLIG3A TSPAN12 TSPYL4 TSR3 TTF2 TTI1 TTYH3 TUBB4B TUFM TUSC2 TUSC3 TUT1 TXNDC12
TXNDC5 TXNL4B U2AF2 UAP1 UAP1L1 UBA1 UBAC2 UBAP2L UBB UBE2D1 UBE2D3 UBE2L3 UBE2R2 UBTF UBXN1 UBXN2B UCK2 UFC1 UFD1 UGT8 UHRF2 UNC119 UNC119B UNC13D UNC5B
UPF1 UQCR10 UQCRB UROD USF1 USF2 USF3 USP21 USP36 USP38 USP44 USP5 USPL1 UTP18 UTP25 UTP3 UTP4 UTS2R VAMP2 VARS1 VAT1 VCL VDR VEGFB VPS25
VPS28 VPS35 VPS37B VPS37C VPS51 VPS72 VRK3 VSIG10 VWA7 WARS1 WBP1 WDCP WDR12 WDR18 WDR20 WDR41 WDR45B WDR46 WDR5 WDR77 WDR82 WDR83OS WIPF2 WNK1 WNT7B
WRNIP1 WSB1 WSB2 WWC1 WWTR1 XKR6 XPNPEP1 XRCC6 XYLT2 YIPF6 YWHAB YWHAH YY1 ZBED5 ZBTB3 ZBTB38 ZBTB4 ZBTB43 ZBTB6 ZBTB7B ZC3H10 ZC3H12C ZC3H15 ZC3H6 ZCCHC2
ZDHHC18 ZDHHC7 ZDHHC8 ZDHHC9 ZFP36 ZFP91 ZFTRAF1 ZFYVE28 ZGPAT ZKSCAN2 ZMAT3 ZNF106 ZNF136 ZNF217 ZNF263 ZNF264 ZNF274 ZNF280B ZNF316 ZNF317 ZNF318 ZNF346 ZNF367 ZNF37A ZNF391
ZNF419 ZNF426 ZNF432 ZNF445 ZNF460 ZNF512B ZNF513 ZNF551 ZNF619 ZNF626 ZNF628 ZNF629 ZNF646 ZNF653 ZNF678 ZNF701 ZNF706 ZNF710 ZNF737 ZNF740 ZNF746 ZNF75A ZNF771 ZNF776 ZNF777
ZNF880 ZNHIT1 ZNHIT3 ZSCAN25 ZSCAN29 ZSCAN30 ZW10 ZYX

Targets supported by PAR-CLIP, Western Blot, qPCR (1):
MYC

Targets supported by PAR-CLIP, qCLASH (1):
- VIM (vimentin)

Targets supported by PAR-CLIP, qPCR (2):
CFLAR, BCL2L11

Targets supported by Western Blot, qPCR (3):
- COX20 (cytochrome c oxidase assembly factor COX20)
- ICAM1 (intercellular adhesion molecule 1)
- VCAM1 (vascular cell adhesion molecule 1)

Targets supported by qCLASH (6):
- SLC15A2 (solute carrier family 15 member 2)
- COL11A1 (collagen type XI alpha 1 chain)
- RPL41 (ribosomal protein L41)
- ATP6V0E1 (ATPase H+ transporting V0 subunit e1)
- MDM2 (MDM2 proto-oncogene)
- RPS24 (ribosomal protein S24)

Targets supported by qPCR (3):
CD44, CXCL8, MMP9

microRNA: hsa-miR-195-5p
